DLX6-AS1 (DLX6 antisense RNA 1)
Homo sapiens, LncTarD

Positively regulated targets (17):
- AKT1 (AKT serine/threonine kinase 1): Colorectal cancer, cell proliferation(+);cell migration(+);cell invasion(+);apoptosis process(-);PI3K/AKT/mTOR signaling pathway(+); PMID 31646562
- ARPP19 (cAMP regulated phosphoprotein 19): Cervical cancer, ceRNA(miR-16-5p), cancer progression(+); PMID 32077747
- CDK4 (cyclin dependent kinase 4): Ewing's sarcoma, ceRNA(miR-124-3p), cell proliferation(+);apoptosis process(-); PMID 31737208
- DLK1 (delta like non-canonical Notch ligand 1): Osteosarcoma, ceRNA(miR-129-5p), prognosis;WNT signaling pathway(+);cell stemness(+); PMID 30442366
- E2F1 (E2F transcription factor 1): Malignant glioma, ceRNA(miR-197-5p), tumorigenesis(+); PMID 30366080
- ERP44 (endoplasmic reticulum protein 44): Pre-eclampsia, ceRNA(miR-149-5p), cell proliferation(-);cell invasion(-); PMID 32250737
- GADD45A (growth arrest and DNA damage inducible alpha): Pre-eclampsia, ceRNA(miR-376c), cell proliferation(+);cell migration(+);cell invasion(+); PMID 30055134
- MMP2 (matrix metallopeptidase 2): Hepatocellular carcinoma, ceRNA(miR-203a), tumorigenesis(+); PMID 29145165
- MTOR (mechanistic target of rapamycin kinase): Colorectal cancer, cell proliferation(+);cell migration(+);cell invasion(+);apoptosis process(-);PI3K/AKT/mTOR signaling pathway(+); PMID 31646562
- PDK1 (pyruvate dehydrogenase kinase 1): Gastric cancer, ceRNA(miR-4290), cell growth(+); PMID 32239379
- PIK3CA (phosphatidylinositol-4,5-bisphosphate 3-kinase catalytic subunit alpha): Colorectal cancer, cell proliferation(+);cell migration(+);cell invasion(+);apoptosis process(-);PI3K/AKT/mTOR signaling pathway(+); PMID 31646562
- POU2F1 (POU class 2 homeobox 1): Gastric cancer, ceRNA(miR-204-5p), cell proliferation(+);cell migration(+);cell invasion(+);epithelial to mesenchymal transition(+); PMID 31463827
- PRR11 (proline rich 11): Non-small cell lung cancer, ceRNA(miR-144), cell proliferation(+);cell invasion(+);cell migration(+);apoptosis process(-); PMID 30551440
- PTEN (phosphatase and tensin homolog): Renal cell carcinoma, ceRNA(miR-26a), cell growth(+);tumorigenesis(+); PMID 28881158
- RUNX2 (RUNX family transcription factor 2): Breast cancer, ceRNA(miR-505-3p), cancer progression(+);cell proliferation(+);cell invasion(+); PMID 31705901
- WEE1 (WEE1 G2 checkpoint kinase): Liver cancer, ceRNA(miR-424-5p), cancer progression(+);cell proliferation(+);cell migration(+);cell invasion(+); PMID 30805988
- YAP1 (Yes1 associated transcriptional regulator): Neuroblastoma, ceRNA(miR-497-5p), cell proliferation(+);cell invasion(+);cell migration(+); PMID 32289431

Negatively regulated targets (5):
- CADM1 (cell adhesion molecule 1): Hepatocellular carcinoma, transcriptional regulation, STAT3 signaling pathway(+);self-renewal(+);cell proliferation(+);tumorigenesis(+);tumor growth(+); PMID 31171015
- DLX6 (distal-less homeobox 6): Lung adenocarcinoma, cell differentiation(+);TNM stage(+); PMID 26052251
- miR-199a: Cervical cancer, sponge, cell proliferation(+);apoptosis process(-); PMID 30535431
- MIR223 (microRNA 223): Urinary bladder cancer, sponge, cell proliferation(+);cell invasion(+); PMID 31615303
- UPF1 (UPF1 RNA helicase and ATPase): Thyroid cancer, interact with protein, cell migration(-);cell invasion(-); PMID 31858555

Targets reported both ways (1):
- miR-497-5p: Pancreatic cancer, transcriptional regulation, tumorigenesis(+);cell proliferation(+);apoptosis process(-);cell migration(+);cell invasion(+);cell growth(+);cell metastasis(+); Neuroblastoma, sponge, cell proliferation(+);cell invasion(+);cell migration(+); PMID 31118816, 32289431

Targets, other relation (1):
- NOTCH1 (notch receptor 1): Ovarian cancer, interact with protein, cell proliferation(+);cell migration(+);cell invasion(+); PMID 31081076
